anterograde axonal transport
Bos taurus, Gene Ontology annotations

The directed movement of organelles or molecules along microtubules from the cell body toward the cell periphery in nerve cell axons.

Identifier: GO:0008089
Synonyms: anterograde axon cargo transport
Parent terms: is a axonal transport
Child terms with annotated genes: anterograde synaptic vesicle transport (14); anterograde axonal transport of mitochondrion (2); anterograde axonal protein transport (5)
Aspect: biological process
Evidence codes: IBA biological aspect of ancestor; IEA electronic annotation; ISS sequence or structural similarity

Genes annotated directly (4):
- ARL8B (ADP ribosylation factor like GTPase 8B): involved in, IEA; IBA
- AP3M1 (adaptor related protein complex 3 subunit mu 1): involved in, IEA; ISS
- ARL8A (ADP ribosylation factor like GTPase 8A): involved in, IBA
- MGARP (mitochondria localized glutamic acid rich protein): involved in, IEA; ISS

Genes annotated directly: involved in, IEA (5):
- AP3B2 (adaptor related protein complex 3 subunit beta 2)
- AP3M2 (adaptor related protein complex 3 subunit mu 2)
- BLOC1S2 (biogenesis of lysosomal organelles complex 1 subunit 2)
- RAB21 (RAB21, member RAS oncogene family)
- SNAPIN (SNAP associated protein)

Genes annotated directly: involved in, ISS (6):
AP3S1, BLOC1S1, AP3B1, DTNBP1, AP3D1, SPAST

Genes annotated directly: involved in, ISS; IEA (4):
AP3S2, BLOC1S3, BLOC1S6, NEFL

Further genes annotated to more specific terms (8):
KIF5A, TRIM46, NETO1, MAP1A, DLG2, KIF5B, HSPB1, RAB27B
